Organism: Homo sapiens
Source: Enrichr library Jensen DISEASES
Set type: genes associated with a disease
Resource: http://diseases.jensenlab.org/

Genes (11):
- CRYGB (crystallin gamma B)
- CYLC1 (cylicin 1)
- EPYC (epiphycan)
- FAN1 (FANCD2 and FANCI associated nuclease 1)
- FOXE3 (forkhead box E3)
- KERA (keratocan)
- LUM (lumican)
- NR2C1 (nuclear receptor subfamily 2 group C member 1)
- PPP3CA (protein phosphatase 3 catalytic subunit alpha)
- SBK1 (SH3 domain binding kinase 1)
- VSX2 (visual system homeobox 2)

Gene list: Cornea plana
